# PMC11033252__F5

Organism: Homo sapiens
Source: Harmonizome dataset PFOCR Pathway Figure Associations 2024
Set type: pathway
Association: protein-pathway associations extracted from figures in published literature
Measurement: association by literature curation

Mechanisms of human NLRP3 inflammasome activation and regulation (Pathway Figure Optical Character Recognition, )

Genes (10):
MYD88, CASP1, CASP8, NLRP3, IL1R1, MAVS, GSDMD, NEK7, TNF, S1PR2

Study: PMC11033252
Link: https://pfocr.wikipathways.org/figures/PMC11033252__F5.html
